Fluphenazine
Homo sapiens, Harmonizome dataset HMDB Metabolites of Enzymes

A member of the class of phenothiazines that is 10H-phenothiazine having a trifluoromethyl subsitituent at the 2-position and a 3-[4-(2-hydroxyethyl)piperazin-1-yl]propyl group at the N-10 position. (Chemical Entities of Biological Interest Ontology, CHEBI_5123)

Link: http://www.hmdb.ca/metabolites/HMDB14761
Set type: metabolite
Association: protein-metabolite associations by manual literature curation
Measurement: association by literature curation

Genes (7):
CYP2D6, DRD1, CYP1A2, CALM1, ABCB1, CYP2E1, DRD2
